NAD transmembrane transport
Danio rerio, Gene Ontology annotations

The process in which a nicotinamide adenine dinucleotide is transported across a membrane; transport may be of either the oxidized form, NAD, or the reduced form, NADH.

Identifier: GO:0035352
Synonyms: NAD membrane transport
Parent terms: is a NAD transport; is a purine-containing compound transmembrane transport; is a nucleotide transmembrane transport
Child terms with annotated genes: mitochondrial NAD transmembrane transport (1)
Aspect: biological process
Evidence codes: IEA electronic annotation

Genes annotated directly (2):
- slc25a17 (solute carrier family 25 member 17): involved in, IEA
- slc25a17l (solute carrier family 25 member 17-like): involved in, IEA

Further genes annotated to more specific terms (1):
- slc25a51b (solute carrier family 25 member 51b)
